MTF1 (metal regulatory transcription factor 1)
Homo sapiens, ChIP-Atlas target genes

Method: ChIP-seq peaks within 1 kb of the transcription start site, averaged over public experiments; at most 1,000 genes are listed

Genes ranked by mean peak score (942):
NPAS4, H2AZ2, CNBP, XKR7, MT2A, IQSEC3, MT1X, SLC30A1, SLC39A4, MTRNR2L2, SLC39A10, HNRNPC, HTR5A, CELSR3, NUDT16L1, L1CAM, RAB37, CPLX2, MRPL42, LHPP, SPRTN, EXOC8, ZNF846, NEK2, GLRA1,
SCRT1, EPHA10, MCL1, MTRNR2L8, MT1E, ZNF595, OPLAH, MZT2A, TANGO2, ARVCF, BARHL1, ELP6, ZNF2, CHGB, SNAP25, SLC25A13, MAPK8IP2, ARMC5, NPPB, TBC1D2B, TAP1, PSMB9, MT1F, CSRP1, MT1G,
NREP, RANBP3, SST, NTSR2, SLC12A5, SLC7A6OS, PRMT7, RSL1D1, NDUFAB1, EVI5, DAGLB, PTPRN, HMGA1, SCGN, DNAAF8, ANKS3, STK33, KDM3A, HPCA, KCNK12, HMGN4, DDX19A, ZNF331, GRM1, HS3ST2,
TMEM181, LHFPL5, VGF, GCFC2, SCRT2, MMP24, CHRNB2, WDR74, GDAP1L1, RBM28, H4C12, PGBD5, CTSD, SLC39A3, KLF11, HBQ1, LSM4, GCAT, ZNF140, CLU, CNTRL, C5, LEMD3, CHRM4, ESD,
DNAJC6, OSER1, NRSN1, SCAMP5, NFYC, HDAC2, ZFYVE27, C5orf22, SEZ6L2, ASPHD1, SH3D19, MFF, CYB5R4, ANK1, VWC2L, ODC1, AATF, OGDHL, HDAC4, CCDC92B, RMND5A, ATP5F1E, ZNFX1, SEZ6, GTF3C3,
HES3, FBXO31, GTF3A, TOE1, SAYSD1, PMS2, MUTYH, AIMP2, PDE4C, RNF130, ZSCAN31, PLEKHM3, CPQ, TIGD1, EIF4E2, PCNA, PMVK, DNAJC11, SPOP, KATNA1, PIK3R3, NOC3L, SRRM3, VRK2, PET117,
KAT14, IKZF3, SVOP, STK25, CRH, UNC80, LCLAT1, TRIM44, USP14, MARCHF4, NLE1, E2F6, TRIM67, TRIM52, RANBP2, PDSS2, RRP1B, HSF2BP, CDIP1, H4C3, FKBP4, GPR78, EPM2A, CNPY3, ANKRD36,
RFC1, DDX56, C1orf115, UHMK1, TMEM50B, TIMMDC1, RAD54L2, KANSL3, RPL31, PRKDC, MCM4, PLLP, DTD2, MBD3, PSMD3, LMCD1, HEMK2, CENPA, ZBTB2, SPAG4, GATA2, NAGLU, ANKRD36C, PMS1, ORMDL1,
CYP20A1, RABGGTA, LAPTM4A, FMNL3, POLE4, NPRL2, CYB561D2, SRP19, RPS3, ZNF79, STX16, GPR158, FAM227B, DTWD1, FANCL, DIABLO, CDC16, TOP3B, H3C3, HES6, SIRT4, HEATR5A, MBNL3, BRMS1L, TMX3,
SLBP, CCDC102B, OS9, ZCCHC7, NRL, VPS29, TEX14, RAD9B, RAD51C, CEP192, TM9SF1, RFC3, DHRS2, H4C11, AKAP11, PTDSS1, MTERF3, THAP7, SNRPB2, MRPL3, AXIN2, SUPT5H, MTF2, ITPRID2, PGRMC2,
ZNF473, VRK3, LTV1, CKLF-CMTM1, CKLF, AMT, PTPRS, PDE1C, FARSB, USPL1, HMGB1, CPSF1, RNASEH1, KCNH6, AAR2, SLC38A1, EPC1, TMEM106B, AP3B2, NCOA5, SLC25A21, DHDDS, TSLIG1, TINF2, SCFD1,
RBBP4, CLP1, ZNF292, C12orf57, COCH, SLC35A3, CNKSR3, ARSG, NOP14, GRK4, CISD1, TUBA1B, POGK, SRSF6, APOB, TMEM186, SPHK1, PMM2, NT5C2, FAM163B, USP4, RHOB, TMEM268, SPRED2, C6orf136,
HLTF, HECTD1, CRLS1, SPMIP6, UBE2V2, EBAG9, PTP4A2, PATZ1, SUMO3, HARS2, HARS1, CPNE4, CITED2, C1QBP, ANKAR, CLCN7, TACO1, LOC112694756, BICDL1, NEURL2, CTSA, ACSL6, KCNB1, UBE3C, D2HGDH,
AARS2, NUDT15, SMPD4, MZT2B, GPR6, TUBGCP3, TOMM5, DDX1, PRMT5, DHRS4L2, POLR1H, RGPD2, RGPD1, HES1, RPS7, CCDC88C, WDR36, TOB2, DGAT2, H1-2, FBXL18, RPS15, NID1, SNF8, H4C4,
KANK1, TRMT61B, NSFL1C, ID2, APMAP, H2BC17, H2AC17, XKR9, UNC13A, LACTB2, H2BC15, H2AC15, UTP11, CREBL2, UTS2R, USP17L5, USP17L30, USP17L29, USP17L28, USP17L27, USP17L26, USP17L25, USP17L24, CSTF1, CLPX,
AURKA, SLC1A5, KDM4A, TPRA1, NDUFS7, MCM2, PCK2, NOL10, H4C15, H4C14, FAAH, ATXN2L, SUPT7L, SLC4A1AP, PTGES3, GINS3, BCL7C, PTPN18, HSPA9, ARL17B, ARL17A, HEXIM1, SNRPB, EMC8, COX4I1,
SEC24A, KIZ, THOC1, PGBD4, NUF2, EMC7, CEP295, CDCA7, SMARCD2, SLC25A10, RPH3A, MMGT1, HTR1A, CD320, BSX, ZNF23, TBX6, NOL7, ACTL6B, ZNF816-ZNF321P, ZNF816, STX18, SLC30A2, HAAO, BCL7B,
TPH2, PGAP2, NDUFAF1, MAGOH, EXOC2, CCDC107, CALB1, TMEM101, TCEAL8, GAGE2C, GAGE2B, GAGE2A, ZFR, UQCC2, SLTM, MDP1, ANO10, ABHD5, MTERF1, LANCL1, ICAM2, HHIPL1, CPS1, CHEK1, CCDC85C,
ZNF420, ZKSCAN2, TCERG1, HSPA1B, CPNE8, SRSF2, RHOT2, MFSD11, DNA2, CDK5RAP1, VDAC2, UQCRC1, RPLP0, NFKBIA, INTS12, GSTCD, ACSL3, SARAF, G2E3, PDE7A, NUP85, C15orf61, S100A8, PTRHD1, POLE3,
PEX14, NFATC3, EIF3CL, EIF3C, EIF2D, CTXN2, CENPO, C9orf43, BUD13, WASHC2C, UGDH, SRSF1, ZCCHC3, WDSUB1, MAP1LC3B, EAPP, CEBPB, ATR, ZCCHC4, THUMPD2, MYLIP, ANKRD40, NR1D1, IFT38, TTI2,
POLDIP3, KLHL11, KIF27, DPY19L4, ZNF425, ZNF398, TSR1, SMAD5, SGSM2, LUC7L, FAAP20, CCN2, ALKBH2, VPS16, SNRPD1, PCED1A, IPO4, FUS, ARFGAP3, TBCD, CPPED1, ANAPC11, ALYREF, SLC24A1, RBAK-RBAKDN,
RBAK, KIF23, INTS14, H4C5, H2BC8, H2AC8, DSTYK, DDX46, DCLRE1C, CAMK1, STRIP2, SRSF3, SLC38A2, RMI2, PGLS, MED31, EIF4A2, CUL9, CERS6, C17orf100, SSNA1, PLK4, MRPS10, ANAPC2, LDHA,
HSPE1-MOB4, HSPE1, HSPD1, H1-4, DHX40, ABCA3, UBQLN4, TPI1, STAT3, LRRC37A3, LAMTOR2, GPCPD1, EIF4A3, TOB1, RPL19, RCOR3, NANP, MBTPS2, LRP2BP, GTF2B, DDX11, ANKRD37, ZC3H7A, XPO5, UBB,
POLH, H3-3B, GPANK1, CSNK2B, C5orf24, AFF1, ACAD9, ZNF76, ZBTB35, TXNDC15, SGF29, EEF1AKMT1, CFAP418, B4GALNT1, ZGPAT, WTAP, TOMM34, TMEM138, TMA16, TAF6, SPRYD4, SOD2, PSMB5, PDHB, MIS18BP1,
FABP1, DLX2, CYB561A3, CNPY4, ARFRP1, ZNF280D, SLX1B, SLX1A, SCAMP1, MITD1, ID1, HAPSTR1, BOLA2B, BOLA2-SMG1P6, BOLA2, ZSCAN25, RPS6, DEF8, XRN2, TYW3, THUMPD3, SCG2, CRYZ, APLP2, RAD9A,
NGEF, JUNB, H3C2, COQ9, CIAPIN1, TMEM97, TMEM198, TMBIM1, PGD, PCSK9, OSGEPL1, OPA1, MRPS18B, DCAF11, CX3CL1, CHPF, BAIAP2, ATP5MF-PTCD1, ATP5MF, TMEM230, TMEM179, TIMM21, RAD50, PALB2, P4HA1,
MRPS26, MPHOSPH10, MCEE, LRRC59, LRRC58, LDAH, GJA10, FBXO15, DUS3L, DRG2, DCTN5, ASNSD1, ASDURF, AGPS, ZNF451, TGOLN2, STMN3, STIP1, MIA2, CALM1, ZFPL1, TRAPPC6B, TPST1, SNU13, PODXL2,
IRF9, HLCS, HDDC2, G6PC3, CDCA5, ZNF25, YTHDF1, TASOR, SUGCT, SPNS1, RBBP5, NDUFAF5, MPLKIP, ESF1, UBE2Q1, SNAP47, SLC30A6, JMJD4, CDC27, CD74, TMEM41A, SAR1B, RNF6, PNN, NME1-NME2,
NME1, MOB4, FOXQ1, EZR, AIP, SCAND1, RPL37A, RAMAC, MED7, LHX3, MRPS15, KDSR, INO80C, GTF2IRD2B, ETV3, ARHGEF1, ZSWIM7, ZNF84, TTC19, TMEM177, RGPD8, RGPD5, LCMT2, HSF4, GCN1,
CENPM, ATXN7, MAPDA, ZNF696, ZC3H6, SEC24C, RPL22L1, NHLRC1, H2AC19, H2AC18, FERMT1, TSLIG3B, DUSP28, ANKMY1, WWOX, NXF1, NAGK, MAN2C1, L3HYPDH, JKAMP, DDX18, CDK19, ATP5F1B, AMD1, VPS52,
RPS18, MRPL44, MOGAT1, KAT7, CSE1L, ARL6IP1, ZNF26, URGCP, UBE2D4, TGFBRAP1, NAB2, MRPL12, MRM3, MC1R, GLOD4, REXO5, NUP62, IL4I1, ETFRF1, ERI2, DNAI7, ATF5, THNSL1, RBL1, AP5S1,
SRP54, PSMF1, PPP1R3C, MSL2, MRPS34, EME2, COMMD1, CCT4, TBC1D13, RIOK1, RGS2, NUBP1, CAGE1, ACBD6, ZSCAN12, VKORC1, TMSB10, MLXIP, DUS1L, TFRC, SEC14L1, NUP153, NME6, LAMTOR5, H4C16,
FXR2, EFCAB13, TRPC4AP, THUMPD1, DNAJC25-GNG10, DNAJC25, DCPS, ARL1, UCKL1, TIAL1, SNX17, GOSR2, EIF2B4, SHMT1, RPS15A, KCTD13, INSR, CETN3, CBFA2T2, ASF1B, ABCB6, VARS2, UTP3, RPL38, MRPS21,
GDI2, SEH1L, PGGT1B, MRPS23, MRPL53, MRPL1, H2BC13, H2AC13, COX5B, WDPCP, SMPD3, SHH, RIDA, POP1, NBPF1, MDH1, KLHDC4, CDPF1, TUBGCP6, SUMF1, PARL, GINS1, FOXJ3, DFFB, CEP104,
ZNF165, LSM5, TOMM22, SERPINF1, RPS19, PHF1, WDR43, TRA2A, TPD52L2, RTEL1, REXO4, PPP4R3B, PDRG1, COX16, CCDC88A, AP3S2, POLR3F, NDUFA6, MRPL21, IGHMBP2, EXOSC6, DZANK1, CCDC93, C1D, NOP9,
NEK3, MNAT1, MED23, IFNAR1, DHRS1, TBC1D15, SMG8, NHEJ1, GOLGA8A, ADORA2B, ACSM1, GET4, FASTKD1, DSN1, NGDN, H4C2, TANK, RFWD3, KDM8, CCDC126, VSX1, SUPT3H, QTRT1, PRR3, KIF12,
GNL1, UBE2I, PCYOX1, MEAF6, ERCC1, ABCF1, RSRC1, RBM34, DDX19B, AARS1, ZSWIM3, TTI1, RPRD1B, ACOT8, USP40, PPIL2, PHF3, HAUS4, CFL2, SMIM26, RPL37, FRG1, SURF6, NOP58, TMED4,
PM20D2, GARS1, DUSP7, DUSP11, ARL2BP, ZNF341, STX7, SKA3, MRPL57, PEDS1-UBE2V1, PEDS1, MAZ, A2M, REPIN1, SNAPC3, NAE1, PGF
